Set: lsm11
Organism: Homo sapiens
Source: Harmonizome dataset GeneRIF Biological Term Annotations
Set type: biological term
Association: gene-biological term associations from literature-supported statements describing functions of genes
Measurement: association by literature curation
LSM11, U7 small nuclear RNA associated.  (NCBI Entrez Gene Database, 134353)

Genes (7):
- CASP8 (caspase 8)
- IMPA2 (inositol monophosphatase 2)
- PRMT5 (protein arginine methyltransferase 5)
- LSM10 (LSM10, U7 small nuclear RNA associated)
- LSM11 (LSM11, U7 small nuclear RNA associated)
- CASP8AP2 (caspase 8 associated protein 2)
- CLNS1A (chloride nucleotide-sensitive channel 1A)
